GO term: 3-isopropylmalate dehydratase complex
Species: Candida albicans SC5314
Database: Gene Ontology annotations
Description: A heterodimeric enzyme complex composed of subunits leuC and leuD. Catalyzes the isomerization between 2-isopropylmalate and 3-isopropylmalate, via the formation of 2-isopropylmaleate.
Identifier: GO:0009316
Synonyms: isopropylmalate isomerase complex
Parent terms: is a catalytic complex; part of cytosol
Aspect: cellular component
Evidence codes: IEA electronic annotation

Genes annotated directly (1):
- LEU1 (3-isopropylmalate dehydratase): part of, IEA
